Transcription factor: FOXE1 (forkhead box E1)
Species: Homo sapiens
Database: ChEA3 tissue library, other lower GI
Content: genes co-expressed with the factor in samples of this tissue

Co-expressed genes (300):
OR2T5, TAAR9, OR1F1, NPM1P40, RP11-1012A1.10, AP001052.1, PFN1P12, RP11-109M19.4, DPY19L2P5, MTCYBP17, RP11-328J14.2, OR4C7P, VN1R6P, SINHCAFP3, RNF182, GS1-184P14.2, SERINC4, TNP2, ULBP2, KRTAP10-5, ZSWIM5P1, CALU, OR14J1, TRIM51FP, MLNR,
PSG5, RP11-927P21.6, RP11-1006G14.3, OR5M10, TRMT112P3, AC138028.1, SMPD4P2, SYS1-DBNDD2, RP11-745H7.1, SLC20A1P3, VN1R4, CDY1, SLC7A11, FAM167A, PCDHGB5, RP11-614F17.1, CYP2F2P, AC006987.5, RP11-589M4.4, CLUHP10, WNT5A, RP11-583F24.3, OR4C11, OR2T33, OR2T29,
RP11-325O24.5, RPS26P15, OR4D5, PCDHGA11, OR8U1, OR8U8, HCN2, MBNL2, L1CAM, HOXD12, GPR101, ANTXR1, GJA3, RP11-223J6.1, LRRC3C, BCRP8, RP11-548H18.2, TRIM51HP, ASNS, PRKCA, LOXL2, RP11-1396O13.14, OR4K13, OR5AS1, OR6Y1,
PDCL2P1, ERMP1, CST8, CTC-512J14.1, FBXL7, ADRA1D, INA, SCRN1, AFAP1, TCP11X3P, LSM6P2, PPM1AP1, OR1S1, STK32B, FIGN, BAG2, PLBD2, OR1G1, VAX2, C11orf87, EDA2R, AC090960.1, OR2S1P, OR5AU1, GAL3ST2,
SLC41A1, TFAP2C, ZMAT3, S1PR3, TXNRD1, CDH2, ULBP3, PASD1, OR8D4, RP11-111F5.2, GARS1, NRG1, OXTR, RP11-480D4.4, RAB23, SLC6A9, RP11-339B21.8, POM121L2, FADS1, BNC2, XPOT, RP11-402P6.12, KLF17P2, RP11-457K10.2, TMEM185B,
DIRC1, RP11-927P21.12, DSEL, NXPH4, SEPTIN11, MAMLD1, IRX2, RP5-884C9.3, GMCL2, PRAMEF32P, ELSPBP1, PDE7B, GLIS1, CLK2P1, LTBP2, RP5-878I13.2, CALD1, LPAR1, KIRREL1, OR4F17, TEAD1, BDKRB2, RP11-612J15.3, MPPE1P1, RHBDD1,
OTULINL, STS, PCDHGA7, KDELR3, DKK3, ASAP1, WASF3, RXFP3, GORASP2, CDK15, MID2, GATAD2B, PDGFD, SNRPCP13, KIF26B, ALPK2, LOX, KLHL10, KRTAP20-2, DLX2, OGFRL1, PSG1, AL034550.1, CDC42EP3, HLA-U,
RNASEH1P2, MAML2, H3P26, AC004057.1, RP11-730A19.9, SPMAP2L, RP11-244H3.4, OR8D1, CREB3L2, WNK1, SPOCK1, SPIRE1, RASL11B, ACTL7A, ALDH1L2, MAP1LC3B, ARCN1, PEAR1, ULBP1, PRH1-PRR4, AC012065.5, ACVR1, TPM4, RP11-598P20.3, TUBB8P2,
MGARP, VGLL3, SYPL2, RP11-792A8.3, HMGN1P2, SLC2A10, OR5J2, ANOS1, FHL2, OR2S2, SLC49A4, RP11-959F10.5, OR10J5, DSPP, MTND4P14, MAGOH3P, FGF23, SPATA19, TPP1, CUX1, OR52A1, RP11-187C18.3, SENP1, MTND5P33, STC2,
OR6C2, TRAM2, GPR50, HTR6, OTOP1, IARS1, CDK2AP1, SETD7, GS1-259H13.7, PXK, MARCHF4, FNDC3A, CCNQP3, AC026954.6, OR8F1P, NID2, DYM, TFAP2A, SH3GL2, AC009474.2, BICC1, EHD3, NID1, SLC2A1, PCDHGA12,
RP11-132J14.3, SERTAD2, PCDHGA4, GOLGA7, TRBV26OR9-2, RP11-334E6.4, LAMA1, CYFIP2, TMEM151A, MKX, SRPX2, AC008522.1, CTB-180A7.8, KCTD7, CTD-2010I16.1, RP11-11A9.1, PTPN13, PCDHGB1, RP11-85G20.2, UBE2V1, KRTAP10-11, SCN8A, RAI14, AJUBA, TRIB3,
THBS2, MTMR2, ZNF804A, EPAS1, RP11-214K3.5, ENPP1, TSHZ1, RP11-638L3.2, SNAI2, DERL1, BACE1, SSTR1, RND3, FBLN5, TMEM47, LAMC1, HOXA13, RP1-263J7.2, MPZL1, MRAS, OR1F2P, PCDHGB7, GSK3B, MYO5A, DUSP7
